# uncombable hair syndrome 3

Organism: Homo sapiens
Source: GenCC gene-disease validity submissions

Genes (1):
- TCHH (trichohyalin): limited (autosomal recessive, PanelApp Australia) PMID:27866708; limited (autosomal recessive, G2P) PMID:27866708 PMID:28940785

Identifier: MONDO:0014990
